# negative regulation of cell fate specification

Organism: Caenorhabditis elegans
Source: Gene Ontology annotations
Aspect: biological process
Evidence codes: IGI genetic interaction; IMP mutant phenotype

Any process that restricts, stops or prevents a cell from adopting a specific cell fate.

Genes annotated directly (5):
- htz-1 (Histone H2A.V): involved in, IGI with mys-1 (occurs in hermaphrodite somatic gonadal cell) PMID:24346701
- ssl-1 (Helicase ssl-1): involved in, IMP (occurs in hermaphrodite somatic gonadal cell) PMID:24346701
- mys-1 (Histone acetyltransferase Tip60 homolog): involved in, IGI with htz-1 (occurs in hermaphrodite somatic gonadal cell) PMID:24346701; IMP (occurs in hermaphrodite somatic gonadal cell) PMID:24346701
- bet-1 (Bromodomain-containing protein bet-1): involved in, IMP (occurs in hermaphrodite somatic gonadal cell) PMID:24346701
- ekl-4 (DNA methyltransferase 1-associated protein 1): involved in, IMP (occurs in hermaphrodite somatic gonadal cell) PMID:24346701

Identifier: GO:0009996
Synonyms: down regulation of cell fate specification; down-regulation of cell fate specification; downregulation of cell fate specification; suppression of cell fate
Parent terms: is a negative regulation of cell fate commitment; is a regulation of cell fate specification
Regulates: negatively regulates cell fate specification
